# ZFP37 (ZFP37 zinc finger protein)

Organism: Homo sapiens
Source: ChEA3 tissue library, upper GI
Content: genes co-expressed with the factor in samples of this tissue

Co-expressed genes (300):
RPL12P36, SIGLECL1, CTD-2587H24.1, RPS4XP9, ATP5PBP1, NBEAP1, RPL22P19, SLC47A1, SIX2, A1CF, ATP6V0E1P1, RPL7P36, SCAND3P1, NUP210L, ZXDB, CNTNAP5, EYA4, COL6A4P2, UBE2V1P2, CDC7, RPL36AP33, NBPF17P, TREH, ART5, KCNK17,
NSUN7, C10orf88, FRG1BP, RPL15P18, HEMK2, OSGEP, AC009022.1, DYRK1B, CTH, CACNB1, ZDHHC20P3, RP11-471J7.1, RP11-1152B5.1, RP11-681H10.1, CTD-2265D6.2, RP11-365D23.2, ZNF181, RPL17P2, VN1R74P, ST6GALNAC4P1, RP11-485M7.1, RP4-669P10.19, VPS35P1, FAM180A, ACKR1,
ZNRD2, NUFIP1P1, PHTF1, AC005307.3, FCRLA, SERBP1P3, SSC5D, AC108925.1, IGSF6, AC069542.1, CTD-2339M3.1, RP11-963H4.2, ZNF461, MUSTN1, RAC1P5, NDUFA9, ARID4A, RPL21P116, CTRC, IFT70B, NR2F1, RP11-526D8.11, RPS26P4, YY2, RP5-859M6.1,
LGALS14, HOXA6, UTP11, AL590762.6, PINX1, LEP, ZNF407, SHOC1, LMO2, USP27X, RP11-383F6.1, SVBP, RPL12P33, GCNT7, NUBP1, IL23R, NANOS1, AC079807.1, FAHD2A, ABCF2, RPL23AP37, FCRL2, EPHA3, TMED1, SPMIP11,
COL23A1, MAP7D3, RP11-460N11.2, RPL9P32, RAD51AP1, RPL5P24, PPP1R7, COX19, RP11-310N16.1, RPL31P61, RP1-228H13.2, TTC3P1, ANKHD1, PMS2P7, LAYN, CREB5, RPL7AP4, SYT15, AL360294.1, NUDT19, FAM204A, ZIM3, RP11-256G5.1, RPL22, AC006026.1,
PUS10, RP11-23E10.4, ZFP62, RPL34P31, RPS3AP44, SIX4, RP1-278E11.3, PABPC4L, AC009302.2, SUCO, ST6GALNAC3, NPAP1, AC068724.1, AL353898.1, AC105339.1, RPS26P28, RP1-102E24.1, GABRA3, LDHAP4, FMO4, TUBB4A, AC013429.5, RP4-675G8.3, FGF7, IFRD1,
CTD-2545M3.6, PTCHD1, FAM169BP, ZCWPW2, IQCN, C3orf18, SLC35B1, RP5-966M1.6, AC002075.4, FIBIN, CCDC178, CTF1, PCDH7, LRRC74BNL, RP11-313P13.4, MTCO3P21, PES1P2, POP4, POGLUT2, RP11-179H18.5, GS1-309P15.4, RP11-1021N1.1, ZNF695, RP11-48B14.1, COL14A1,
HDIP1, SLC2A5, RP11-340I6.4, TVP23A, RNF8, TAF10, MYOZ2, GDF5-AS1, ZNF671, RP11-624L12.1, AC010468.1, RD3, RPL13AP20, TMEM183A, BMPR2, RP11-467L13.5, SRSF7, WNT5A, STRADA, TBC1D3L, CLPX, FAHD2CP, RPL21P111, ENOX1, RPL31,
SMIM10L2A, CHIC1, ATAD1, TBC1D10A, WDR41, CASP9, RSPRY1, TRAPPC6B, RFTN2, RP11-193E15.4, CD6, ARL15, COASY, RAD1, BBX, DDX59, VPS26A, RP11-99A14.1, PTCD1, GPR4, BX004987.1, ZNF732, RP11-1070B7.1, ACAA2, TMEM150C,
TMA16, CTB-102L5.4, RP11-402J6.3, PBOV1, RTKN2, APOC1P1, FIGNL1, SERTAD1, PTOV1, ADGRB3, FNBP4, BARX1, RPL23AP3, PPP1R8, WDR12, MRPL21, SPOP, VEGFD, ZFP69, CTD-3092A11.1, RAB7B, SLC31A2, MTFR2, RPL7P6, KCNIP3,
SMC3, MPHOSPH9, RPL12P12, ZIK1, VCAM1, TMED7-TICAM2, C11orf96, HMGN1, SLC22A25, GLYATL2, MOB2, SLC35A4, SLC12A6, IGFL2, EXOC3L2, NAP1L1, TLR7, CDH11, CDKN3, MAN2B2, XAGE5, SPPL3, BCRP3, MRPS30, ZNF22,
B3GNT4, ZNF134, DNAH2, TMSB15B, ERMN, LRRC34, NOXRED1, LRRC28, SMARCAD1, ALDH7A1, DNAJB13, PDE8B, COIL, WHAMMP3, HOXA9, LSM8, FBXO4, SNAI2, RPS23, NUP42, PRAMEF19, PRKCA, B3GAT1, DIAPH3, RP11-231P20.6
